Yersinia enterocolitica W22703: curated Gene Ontology annotations
Source: UniProt-GOA
Evidence codes: IPI physical interaction

protein binding (molecular function, GO:0005515)
- yscU (Yop proteins translocation protein U): enables, IPI with UniProtKB:Q01252 PMID:18452514; enables, IPI with UniProtKB:Q01253 PMID:18452514; enables, IPI with UniProtKB:Q93KT7 PMID:18452514
